# SULINDAC SULFIDE

Organism: Homo sapiens
Source: Probes & Drugs

Targets (19):
- CYP1A2 (cytochrome P450 family 1 subfamily A member 2): cellular pActivity 5.7
- MAPT (microtubule associated protein tau): biochemical pActivity 4.62
- AKR1B1 (aldo-keto reductase family 1 member B): biochemical pActivity 7.08
- EGFR (epidermal growth factor receptor): cellular pActivity 4.62
- DRD1 (dopamine receptor D1): cellular pActivity 4.71
- MAPK1 (mitogen-activated protein kinase 1): biochemical pActivity 5.96
- CYSLTR1 (cysteinyl leukotriene receptor 1): cellular pActivity 4.68
- PTGDR2 (prostaglandin D2 receptor 2): cellular pActivity 5.46
- ADORA3 (adenosine A3 receptor): cellular pActivity 5.26
- PSENEN (presenilin enhancer, gamma-secretase subunit): cellular pActivity 4.24
- APH1A (aph-1A gamma-secretase subunit): cellular pActivity 4.24
- APH1B (aph-1B gamma-secretase subunit): cellular pActivity 4.24
- NCSTN (nicastrin): cellular pActivity 4.24
- OPRM1 (opioid receptor mu 1): cellular pActivity 4.66
- PPARG (peroxisome proliferator activated receptor gamma): cellular pActivity 6.1
- PTGS2 (prostaglandin-endoperoxide synthase 2): biochemical pActivity 6.85; cellular pActivity 5.81
- PTGS1 (prostaglandin-endoperoxide synthase 1): biochemical pActivity 6.94; cellular pActivity 6.16
- PSEN2 (presenilin 2): cellular pActivity 4.24
- PSEN1 (presenilin 1): cellular pActivity 4.24
